autosomal recessive nonsyndromic deafness 31
Rattus norvegicus, Alliance of Genome Resources disease annotations

An autosomal recessive nonsyndromic deafness that is characterized by prelingual onset and has material basis in mutation in the WHRN gene on chromosome 9q32.

Identifier: DOID:0110490
Synonyms: autosomal recessive deafness 31; AUTOSOMAL RECESSIVE NONSYNDROMIC HEARING LOSS 31; DFNB31; Whirler, Mouse, Homolog Of; WHRN-RELATED DISORDERS
Parent terms: is a autosomal recessive nonsyndromic deafness
Evidence codes: IEA electronic annotation

Associated genes (1):
- Whrn (whirlin): implicated via orthology, IEA based on WHRN (Hsa), Whrn (Mmu)
